microRNA set: mir-145
Species: Rattus norvegicus
Database: miEAA, miRBase Family precursor

microRNAs (1):
- rno-mir-145
